Organism: Homo sapiens
Source: Harmonizome dataset DisGeNET Gene-Disease Associations
Set type: disease
Association: gene-disease associations curated from genetic association studies
Measurement: genetic association by data aggregation from genome-wide association and other genetic association studies

Genes (33):
STIL, ANKLE2, KNL1, TRAPPC14, SDR42E1, CEP63, TAF13, CIT, CDK6, ALB, OXA1L, CEP135, MSI1, WDR62, ATM, TUBA1A, MFSD2A, ZNF335, MCPH1, CEP152, ATR, CDK5RAP2, PCNT, ASPM, PHC1,
BLM, CDK5, PYCR2, KIF14, COPB2, SASS6, CPAP, NCAPD3

Gene set: Autosomal Recessive Primary Microcephaly
Link: https://www.disgenet.org/browser/0/1/0/C3711387
